# perichromatin fibrils (GO:0005726)

Organism: Mus musculus
Source: miEAA, GO Annotations indirect mature

microRNAs (21):
- mmu-miR-136-5p
- mmu-miR-15a-5p
- mmu-miR-181a-5p
- mmu-miR-181b-5p
- mmu-miR-181c-5p
- mmu-miR-181d-5p
- mmu-miR-19b-3p
- mmu-miR-297a-5p
- mmu-miR-301b-3p
- mmu-miR-324-3p
- mmu-miR-329-3p
- mmu-miR-340-5p
- mmu-miR-362-3p
- mmu-miR-377-3p
- mmu-miR-3961
- mmu-miR-425-5p
- mmu-miR-466f-3p
- mmu-miR-466i-3p
- mmu-miR-543-3p
- mmu-miR-546
- mmu-miR-9-5p
